catecholaminergic polymorphic ventricular tachycardia 5
Xenopus tropicalis, Alliance of Genome Resources disease annotations

A catecholaminergic polymorphic ventricular tachycardia that is characterized by autosomal recessive inheritance and has material basis in homozygous or compound heterozygous mutation in the TRDN gene on chromosome 6q22.

Identifier: DOID:0060679
Synonyms: CARDAR; cardiac arrhythmia syndrome, with or without skeletal muscle weakness; catecholaminergic polymorphic ventricular tachycardia 5, with or without muscle weakness; CPVT5; CVPT5
Parent terms: is a catecholaminergic polymorphic ventricular tachycardia; is a Muscle Weakness
Evidence codes: IEA electronic annotation

Associated genes (1):
- trdn (triadin): implicated via orthology, IEA based on TRDN (Hsa)
